Gene set: response to mercury ion
Species: Homo sapiens
Database: Harmonizome dataset GO Biological Process Annotations 2015
Description: Any process that results in a change in state or activity of a cell or an organism (in terms of movement, secretion, enzyme production, gene expression, etc.) as a result of a mercury ion stimulus. (Gene Ontology, GO_0046689)
Link: http://amigo.geneontology.org/amigo/term/GO:0046689
Set type: biological process

Genes (11):
- BSG (basigin (Ok blood group))
- IL4 (interleukin 4)
- AQP1 (aquaporin 1 (Colton blood group))
- MBP (myelin basic protein)
- TAT (tyrosine aminotransferase)
- AQP9 (aquaporin 9)
- ALB (albumin)
- PGAM2 (phosphoglycerate mutase 2)
- GATM (glycine amidinotransferase)
- SLC34A1 (solute carrier family 34 member 1)
- AQP2 (aquaporin 2)
